Organism: Homo sapiens
Source: Harmonizome dataset Sanger Dependency Map Cancer Cell Line Proteomics
Set type: cell line
Association: gene-cell line associations by differential expression of genes across cell lines
Measurement: protein expression by mass spectrometry

Higher abundance (100):
- ACTBL2 (actin beta like 2)
- ACTR1B (actin related protein 1B)
- ALDH1A3 (aldehyde dehydrogenase 1 family member A3)
- ALK (ALK receptor tyrosine kinase)
- ANLN (anillin, actin binding protein)
- APOOL (apolipoprotein O like)
- ARHGAP4 (Rho GTPase activating protein 4)
- BOLA1 (bolA family member 1)
- C11orf68 (chromosome 11 open reading frame 68)
- C1orf52 (chromosome 1 open reading frame 52)
- CAPZA1 (capping actin protein of muscle Z-line subunit alpha 1)
- CCNK (cyclin K)
- CD109 (CD109 molecule)
- CD99L2 (CD99 molecule like 2)
- CEBPZ (CCAAT enhancer binding protein zeta)
- CHLSN (cholesin)
- CHMP6 (charged multivesicular body protein 6)
- COG4 (component of oligomeric golgi complex 4)
- COL17A1 (collagen type XVII alpha 1 chain)
- COL6A3 (collagen type VI alpha 3 chain)
- CUEDC2 (CUE domain containing 2)
- DNMT3A (DNA methyltransferase 3 alpha)
- EFHD2 (EF-hand domain family member D2)
- EMD (emerin)
- ERI3 (ERI1 exoribonuclease family member 3)
- FAM3A (FAM3 metabolism regulating signaling molecule A)
- FAM50A (family with sequence similarity 50 member A)
- FLNA (filamin A)
- FLNC (filamin C)
- FN3KRP (fructosamine 3 kinase related protein)
- FSD1 (fibronectin type III and SPRY domain containing 1)
- G6PD (glucose-6-phosphate dehydrogenase)
- GCLM (glutamate-cysteine ligase modifier subunit)
- GMPR (guanosine monophosphate reductase)
- GTF3C4 (general transcription factor IIIC subunit 4)
- HGS (hepatocyte growth factor-regulated tyrosine kinase substrate)
- HMGA1 (high mobility group AT-hook 1)
- HSP90AA4P (heat shock protein 90 alpha family class A member 4, pseudogene)
- IGDCC4 (immunoglobulin superfamily DCC subclass member 4)
- IGFBP3 (insulin like growth factor binding protein 3)
- IKBKG (inhibitor of nuclear factor kappa B kinase regulatory subunit gamma)
- INTS1 (integrator complex subunit 1)
- ISG20L2 (interferon stimulated exonuclease gene 20 like 2)
- KIR2DS3 (killer cell immunoglobulin like receptor, two Ig domains and short cytoplasmic tail 3)
- KLHL7 (kelch like family member 7)
- KMT2D (lysine methyltransferase 2D)
- LRP10 (LDL receptor related protein 10)
- LUZP1 (leucine zipper protein 1)
- MBP (myelin basic protein)
- MCFD2 (multiple coagulation factor deficiency 2, ER cargo receptor complex subunit)
- MECP2 (methyl-CpG binding protein 2)
- MIS18A (MIS18 kinetochore protein A)
- MON2 (MON2 regulator of endosome-to-Golgi trafficking)
- MPPE1 (metallophosphoesterase 1)
- MRPL52 (mitochondrial ribosomal protein L52)
- MYCBP2 (MYC binding protein 2)
- MYH11 (myosin heavy chain 11)
- NCALD (neurocalcin delta)
- NECAB2 (N-terminal EF-hand calcium binding protein 2)
- NOTCH3 (notch receptor 3)
- OCIAD1 (OCIA domain containing 1)
- OCIAD2 (OCIA domain containing 2)
- PACS1 (phosphofurin acidic cluster sorting protein 1)
- PBDC1 (polysaccharide biosynthesis domain containing 1)
- PBRM1 (polybromo 1)
- PDK3 (pyruvate dehydrogenase kinase 3)
- PDLIM4 (PDZ and LIM domain 4)
- PDLIM7 (PDZ and LIM domain 7)
- PHKA2 (phosphorylase kinase regulatory subunit alpha 2)
- PLGRKT (plasminogen receptor with a C-terminal lysine)
- PPP1R9B (protein phosphatase 1 regulatory subunit 9B)
- PRKCA (protein kinase C alpha)
- PTGR1 (prostaglandin reductase 1)
- RAB3D (RAB3D, member RAS oncogene family)
- RASA1 (RAS p21 protein activator 1)
- RAVER2 (ribonucleoprotein, PTB binding 2)
- RPP30 (ribonuclease P/MRP subunit p30)
- RXRA (retinoid X receptor alpha)
- S100A2 (S100 calcium binding protein A2)
- SCAMP4 (secretory carrier membrane protein 4)
- SDE2 (spliceosome associated SDE2)
- SDF4 (stromal cell derived factor 4)
- SEMA7A (semaphorin 7A (JohnMiltonHagen blood group))
- SLAIN2 (SLAIN family member 2)
- SLC25A11 (solute carrier family 25 member 11)
- SMARCC1 (SWI/SNF related BAF chromatin remodeling complex subunit C1)
- SNAPC4 (small nuclear RNA activating complex polypeptide 4)
- SQSTM1 (sequestosome 1)
- SUGP1 (SURP and G-patch domain containing 1)
- SUN5 (Sad1 and UNC84 domain containing 5)
- TLK2 (tousled like kinase 2)
- TRIM32 (tripartite motif containing 32)
- TRIM47 (tripartite motif containing 47)
- TUBGCP3 (tubulin gamma complex component 3)
- UBA52 (ubiquitin A-52 residue ribosomal protein fusion product 1)
- UGDH (UDP-glucose 6-dehydrogenase)
- USP9X (ubiquitin specific peptidase 9 X-linked)
- WAS (WASP actin nucleation promoting factor)
- YTHDC1 (YTH N6-methyladenosine RNA binding protein C1)
- ZNF185 (zinc finger protein 185 with LIM domain)

Lower abundance (98):
AATF ABT1 ACAD8 ACTL6B ALG5 AP2A2 ASH2L ASPM BACC1 BIN2 BRD7 CCAR1 CCDC93 CCNYL1 CD63 CEP350 COX16 CSNK1E CTNNBL1 CTPS2 CWF19L1 DDX18 DDX23 DDX50 DDX60
ELP2 EZH2 GANAB GATB GNB1L GTF3C1 HACD3 HDAC1 HERPUD2 HINT3 HS1BP3 IQCB1 KDM4A KDM5B LAMB1 LARP7 LAS1L LPCAT4 MRPS26 MTCH2 MYH1 NDUFS7 NEDD1 NFATC2IP NGDN
NMNAT1 PLEKHF2 POLA1 POLR2G PPAN PPOX PPP6R2 PRDM15 PRKCSH PSPC1 PTCD1 PTPRA PUS1 RBFA REPIN1 RNGTT RTN4IP1 SDHB SLC27A4 SMARCA4 SMARCD2 SMC6 SNX8 SPEN TATDN1
THOC2 THOC3 THOC5 TMEM126A TMEM214 TOP1 TP53I11 TRAPPC12 TRIM56 TRNT1 TUFM UBE2L6 USP48 USP7 WDR18 ZBED1 ZC3HC1 ZFAND1 ZNF148 ZNF229 ZNF384 ZW10 ZWILCH

Gene set: SK-MES-1
cell line derived from Squamous Cell Lung Carcinoma Metastasis (Cell Model Passports, SIDM01103)
Link: https://cellmodelpassports.sanger.ac.uk/passports/SIDM01103
